Organism: Homo sapiens
Source: Enrichr library BioPlex 2017
Set type: proteins that physically interact with the named protein or belong to its complex
Resource: http://bioplex.hms.harvard.edu/

Genes (52):
- BUB3 (BUB3 mitotic checkpoint protein)
- TUBG2 (tubulin gamma 2)
- ACTBL2 (actin beta like 2)
- TUBB2A (tubulin beta 2A class IIa)
- STRADB (STE20 related adaptor beta)
- WDR86 (WD repeat domain 86)
- TUBA1C (tubulin alpha 1c)
- PLB1 (phospholipase B1)
- MAPK15 (mitogen-activated protein kinase 15)
- RHOF (ras homolog family member F, filopodia associated)
- EIPR1 (EARP complex and GARP complex interacting protein 1)
- DCAF11 (DDB1 and CUL4 associated factor 11)
- LOXL4 (lysyl oxidase like 4)
- MRPL38 (mitochondrial ribosomal protein L38)
- SEPTIN12 (septin 12)
- WDTC1 (WD and tetratricopeptide repeats 1)
- ODF1 (outer dense fiber of sperm tails 1)
- DCAF10 (DDB1 and CUL4 associated factor 10)
- COP1 (COP1 E3 ubiquitin ligase)
- CCT3 (chaperonin containing TCP1 subunit 3)
- DNAI2 (dynein axonemal intermediate chain 2)
- GNB2 (G protein subunit beta 2)
- FBXW4 (F-box and WD repeat domain containing 4)
- RPE65 (retinoid isomerohydrolase RPE65)
- WDR5B (WD repeat domain 5B)
- PNPLA1 (patatin like domain 1, omega-hydroxyceramide transacylase)
- SMOX (spermine oxidase)
- PEX7 (peroxisomal biogenesis factor 7)
- MLST8 (MTOR associated protein MLST8)
- KLHDC2 (kelch domain containing 2)
- KLHL33 (kelch like family member 33)
- DCAF8 (DDB1 and CUL4 associated factor 8)
- TTLL9 (tubulin tyrosine ligase like 9)
- NUP43 (nucleoporin 43)
- WDR77 (WD repeat domain 77)
- HDAC1 (histone deacetylase 1)
- MAPK10 (mitogen-activated protein kinase 10)
- ACTL6A (actin like 6A)
- RAP2C (RAP2C, member of RAS oncogene family)
- TBL1Y (transducin beta like 1 Y-linked)
- WDR83 (WD repeat domain 83)
- KLHDC8A (kelch domain containing 8A)
- LRRC10 (leucine rich repeat containing 10)
- HCFC2 (host cell factor C2)
- TUBA1B (tubulin alpha 1b)
- DCAF5 (DDB1 and CUL4 associated factor 5)
- DYNC2I2 (dynein 2 intermediate chain 2)
- THOC3 (THO complex subunit 3)
- KDM4B (lysine demethylase 4B)
- CDK11A (cyclin dependent kinase 11A)
- SEC31B (SEC31 homolog B, COPII component)
- CIROZ (ciliated left-right organizer protein containing ZP-N domains)

Gene set: CCT6B
